hypothalamus cell differentiation
Homo sapiens, Gene Ontology annotations

The differentiation of cells that will contribute to the structure and function of the hypothalamus.

Identifier: GO:0021979
Parent terms: is a cell differentiation; part of hypothalamus development
Child terms with annotated genes: hypothalamus gonadotrophin-releasing hormone neuron differentiation (6)
Aspect: biological process
Evidence codes: IEA electronic annotation

Genes annotated directly (2):
- HAP1 (huntingtin associated protein 1): involved in, IEA
- PRDM13 (PR/SET domain 13): involved in, IEA

Further genes annotated to more specific terms (6):
- SEMA3E (semaphorin 3E)
- NRP1 (neuropilin 1)
- PLXNA3 (plexin A3)
- PLXNA1 (plexin A1)
- NDNF (neuron derived neurotrophic factor)
- NRP2 (neuropilin 2)
